negative regulation of vascular endothelial growth factor production
Xenopus laevis, Gene Ontology annotations

Any process that stops, prevents or reduces the frequency, rate or extent of vascular endothelial growth factor production.

Identifier: GO:1904046
Synonyms: down regulation of vascular endothelial growth factor production; down regulation of VEGF production; down-regulation of vascular endothelial growth factor production; down-regulation of VEGF production; downregulation of vascular endothelial growth factor production; downregulation of VEGF production
Parent terms: is a negative regulation of cytokine production; is a regulation of vascular endothelial growth factor production
Regulates: negatively regulates vascular endothelial growth factor production
Aspect: biological process
Evidence codes: IEA electronic annotation

Genes annotated directly (2):
- sars1.S (seryl-tRNA synthetase 1 S homeolog): acts upstream of or within, IEA
- sars1.L (seryl-tRNA synthetase 1 L homeolog): acts upstream of or within, IEA
